microRNA set: GO0000139 golgi membrane
Species: Homo sapiens
Database: miEAA, miRWalk GO mature

microRNAs (199):
hsa-miR-296-3p, hsa-miR-26b-5p, hsa-miR-19a-3p, hsa-miR-182-3p, hsa-miR-124-3p, hsa-miR-454-5p, hsa-miR-216a-5p, hsa-miR-148a-3p, hsa-miR-671-5p, hsa-miR-455-3p, hsa-miR-17-3p, hsa-let-7e-5p, hsa-miR-96-5p, hsa-miR-126-5p, hsa-miR-93-5p, hsa-miR-193b-3p, hsa-miR-296-5p, hsa-miR-146a-5p, hsa-miR-99b-3p, hsa-miR-335-5p, hsa-miR-98-5p, hsa-miR-204-5p, hsa-miR-144-3p, hsa-miR-877-5p, hsa-miR-331-3p,
hsa-miR-605-5p, hsa-miR-326, hsa-miR-32-5p, hsa-miR-181c-5p, hsa-miR-150-5p, hsa-miR-449a, hsa-miR-214-3p, hsa-miR-484, hsa-miR-20a-5p, hsa-miR-206, hsa-miR-365a-3p, hsa-miR-149-5p, hsa-miR-25-3p, hsa-miR-181a-5p, hsa-miR-877-3p, hsa-miR-29a-3p, hsa-miR-365a-5p, hsa-miR-34b-5p, hsa-miR-18a-3p, hsa-miR-21-5p, hsa-miR-324-5p, hsa-miR-615-3p, hsa-mir-31, hsa-miR-106b-3p, hsa-miR-152-3p,
hsa-miR-378a-3p, hsa-miR-10a-5p, hsa-miR-320a-3p, hsa-miR-30b-5p, hsa-miR-92b-3p, hsa-miR-26a-5p, hsa-miR-1260b, hsa-miR-342-3p, hsa-miR-205-5p, hsa-miR-301b-3p, hsa-miR-199a-3p, hsa-miR-616-5p, hsa-miR-24-3p, hsa-miR-320b, hsa-miR-589-5p, hsa-miR-1296-5p, hsa-miR-29c-3p, hsa-miR-148b-3p, hsa-miR-340-5p, hsa-miR-224-5p, hsa-miR-362-5p, hsa-miR-34c-5p, hsa-miR-107, hsa-miR-100-5p, hsa-miR-1-3p,
hsa-miR-130b-3p, hsa-let-7c-5p, hsa-miR-222-3p, hsa-miR-125a-3p, hsa-miR-425-5p, hsa-let-7c-3p, hsa-miR-548b-3p, hsa-miR-423-5p, hsa-miR-130b-5p, hsa-miR-324-3p, hsa-miR-93-3p, hsa-miR-1226-3p, hsa-miR-92a-3p, hsa-miR-375-3p, hsa-miR-186-5p, hsa-miR-133b, hsa-miR-191-5p, hsa-let-7g-5p, hsa-miR-330-5p, hsa-miR-423-3p, hsa-miR-125a-5p, hsa-miR-30a-5p, hsa-miR-769-5p, hsa-miR-200b-3p, hsa-miR-34a-5p,
hsa-miR-30e-5p, hsa-let-7a-5p, hsa-miR-502-3p, hsa-miR-128-3p, hsa-miR-1229-3p, hsa-miR-192-5p, hsa-miR-503-5p, hsa-miR-1914-5p, hsa-miR-455-5p, hsa-miR-361-3p, hsa-miR-132-3p, hsa-miR-129-5p, hsa-miR-27b-3p, hsa-miR-18a-5p, hsa-let-7f-5p, hsa-miR-218-5p, hsa-miR-374b-5p, hsa-miR-196a-5p, hsa-miR-133a-3p, hsa-miR-151a-5p, hsa-miR-106b-5p, hsa-let-7d-5p, hsa-miR-542-5p, hsa-miR-183-5p, hsa-miR-23b-3p,
hsa-miR-146b-3p, hsa-miR-30c-2-3p, hsa-miR-19b-3p, hsa-miR-328-3p, hsa-miR-29b-3p, hsa-miR-181b-5p, hsa-miR-505-5p, hsa-let-7b-5p, hsa-miR-766-3p, hsa-miR-137-3p, hsa-miR-28-5p, hsa-miR-30e-3p, hsa-miR-15b-5p, hsa-miR-122-5p, hsa-miR-27a-3p, hsa-miR-33a-5p, hsa-miR-760, hsa-miR-106a-5p, hsa-miR-197-3p, hsa-miR-671-3p, hsa-miR-221-3p, hsa-miR-7-5p, hsa-miR-429, hsa-miR-33a-3p, hsa-miR-200c-3p,
hsa-miR-195-5p, hsa-miR-421, hsa-miR-1301-3p, hsa-miR-145-5p, hsa-miR-424-5p, hsa-miR-18b-5p, hsa-miR-125b-5p, hsa-miR-4324, hsa-miR-30a-3p, hsa-miR-31-3p, hsa-miR-17-5p, hsa-miR-199a-5p, hsa-miR-10b-5p, hsa-miR-215-5p, hsa-miR-103a-3p, hsa-miR-99b-5p, hsa-miR-505-3p, hsa-miR-155-5p, hsa-miR-34b-3p, hsa-miR-708-5p, hsa-miR-373-3p, hsa-miR-15a-5p, hsa-miR-99a-5p, hsa-miR-31-5p, hsa-miR-101-3p,
hsa-miR-210-3p, hsa-miR-181d-5p, hsa-miR-140-3p, hsa-miR-143-3p, hsa-miR-200a-3p, hsa-miR-744-5p, hsa-miR-339-5p, hsa-miR-584-5p, hsa-miR-9-5p, hsa-miR-562, hsa-miR-608, hsa-miR-16-5p, hsa-miR-185-5p, hsa-miR-330-3p, hsa-miR-769-3p, hsa-miR-30c-5p, hsa-miR-346, hsa-miR-130a-3p, hsa-miR-142-3p, hsa-miR-141-3p, hsa-miR-30d-5p, hsa-miR-361-5p, hsa-miR-652-3p, hsa-miR-451a
